# LRCH4

Organism: Homo sapiens
Source: miEAA, miRTarBase mature

microRNAs (3):
hsa-miR-377-5p, hsa-miR-423-5p, hsa-miR-484
